Rubella virus strain TO-336: curated Gene Ontology annotations
Source: UniProt-GOA
Evidence codes: ISS sequence or structural similarity

5'-3' RNA polymerase activity (molecular function, GO:0034062)
- Q99IE5 (Non-structural polyprotein p200): enables, ISS

ATP hydrolysis activity (molecular function, GO:0016887)
- Q99IE5: enables, ISS

ribonucleoside triphosphate phosphatase activity (molecular function, GO:0017111)
- Q99IE5: enables, ISS

host cell Golgi membrane (cellular component, GO:0044178)
- P08564 (Structural polyprotein): located in, ISS

host cell cytoplasm (cellular component, GO:0030430)
- Q99IE5: located in, ISS

host cell membrane (cellular component, GO:0033644)
- Q99IE5: located in, ISS

host cell mitochondrion (cellular component, GO:0033650)
- P08564: located in, ISS

virion membrane (cellular component, GO:0055036)
- P08564: located in, ISS
